microRNA set: monoamine transport (GO:0015844)
Species: Homo sapiens
Database: miEAA, GO Annotations indirect mature

microRNAs (149):
- hsa-miR-106a-5p
- hsa-miR-106b-5p
- hsa-miR-1184
- hsa-miR-1205
- hsa-miR-1237-3p
- hsa-miR-124-3p
- hsa-miR-1264
- hsa-miR-1272
- hsa-miR-1273h-5p
- hsa-miR-130b-5p
- hsa-miR-1321
- hsa-miR-1322
- hsa-miR-1343-5p
- hsa-miR-135a-5p
- hsa-miR-137-3p
- hsa-miR-141-5p
- hsa-miR-142-5p
- hsa-miR-147a
- hsa-miR-148b-3p
- hsa-miR-149-3p
- hsa-miR-150-5p
- hsa-miR-16-5p
- hsa-miR-17-3p
- hsa-miR-17-5p
- hsa-miR-1827
- hsa-miR-186-3p
- hsa-miR-20a-5p
- hsa-miR-20b-5p
- hsa-miR-23a-5p
- hsa-miR-23b-5p
- hsa-miR-24-3p
- hsa-miR-2467-3p
- hsa-miR-302a-3p
- hsa-miR-302b-3p
- hsa-miR-302c-3p
- hsa-miR-302d-3p
- hsa-miR-302e
- hsa-miR-30b-3p
- hsa-miR-30c-1-3p
- hsa-miR-30c-2-3p
- hsa-miR-3122
- hsa-miR-3130-3p
- hsa-miR-3150a-3p
- hsa-miR-3158-5p
- hsa-miR-3175
- hsa-miR-335-5p
- hsa-miR-3678-3p
- hsa-miR-3689a-3p
- hsa-miR-3689b-3p
- hsa-miR-3689c
- hsa-miR-372-3p
- hsa-miR-373-3p
- hsa-miR-383-3p
- hsa-miR-3913-5p
- hsa-miR-3929
- hsa-miR-3934-5p
- hsa-miR-3940-5p
- hsa-miR-3941
- hsa-miR-4275
- hsa-miR-4287
- hsa-miR-4291
- hsa-miR-431-5p
- hsa-miR-4330
- hsa-miR-4418
- hsa-miR-4445-3p
- hsa-miR-4478
- hsa-miR-4494
- hsa-miR-4507
- hsa-miR-450a-1-3p
- hsa-miR-452-3p
- hsa-miR-4639-3p
- hsa-miR-4639-5p
- hsa-miR-4649-3p
- hsa-miR-466
- hsa-miR-4672
- hsa-miR-4685-3p
- hsa-miR-4687-5p
- hsa-miR-4691-5p
- hsa-miR-4722-5p
- hsa-miR-4728-5p
- hsa-miR-4731-5p
- hsa-miR-4739
- hsa-miR-4753-3p
- hsa-miR-4756-5p
- hsa-miR-4768-3p
- hsa-miR-491-5p
- hsa-miR-499b-5p
- hsa-miR-5088-3p
- hsa-miR-5089-5p
- hsa-miR-509-3-5p
- hsa-miR-509-5p
- hsa-miR-512-3p
- hsa-miR-515-5p
- hsa-miR-519d-3p
- hsa-miR-519d-5p
- hsa-miR-519e-5p
- hsa-miR-520a-3p
- hsa-miR-520b-3p
- hsa-miR-520c-3p
- hsa-miR-520d-3p
- hsa-miR-520e-3p
- hsa-miR-520g-3p
- hsa-miR-520h
- hsa-miR-526b-3p
- hsa-miR-544a
- hsa-miR-545-3p
- hsa-miR-548al
- hsa-miR-552-3p
- hsa-miR-5589-5p
- hsa-miR-5590-3p
- hsa-miR-5695
- hsa-miR-5702
- hsa-miR-619-5p
- hsa-miR-6504-3p
- hsa-miR-6506-5p
- hsa-miR-6507-3p
- hsa-miR-6507-5p
- hsa-miR-6513-5p
- hsa-miR-665
- hsa-miR-6749-3p
- hsa-miR-6756-5p
- hsa-miR-6763-5p
- hsa-miR-6766-5p
- hsa-miR-6768-5p
- hsa-miR-6779-5p
- hsa-miR-6780a-5p
- hsa-miR-6785-5p
- hsa-miR-6788-5p
- hsa-miR-6792-3p
- hsa-miR-6799-5p
- hsa-miR-6808-5p
- hsa-miR-6825-5p
- hsa-miR-6839-3p
- hsa-miR-6856-3p
- hsa-miR-6878-5p
- hsa-miR-6883-5p
- hsa-miR-6890-3p
- hsa-miR-6893-5p
- hsa-miR-7106-5p
- hsa-miR-7151-3p
- hsa-miR-7156-3p
- hsa-miR-7160-5p
- hsa-miR-887-5p
- hsa-miR-9-5p
- hsa-miR-92a-2-5p
- hsa-miR-93-5p
- hsa-miR-937-5p
- hsa-miR-939-5p
- hsa-miR-940
